Organism: Homo sapiens
Source: Probes & Drugs

Targets (14):
- HTR5A (5-hydroxytryptamine receptor 5A): antagonist; biochemical pActivity 8.2; cellular pActivity 8.2
- DRD4 (dopamine receptor D4): cellular pActivity 6.1
- HTR6 (5-hydroxytryptamine receptor 6): cellular pActivity 5.4
- HTR1A (5-hydroxytryptamine receptor 1A): cellular pActivity 6.3
- HTR2A (5-hydroxytryptamine receptor 2A): cellular pActivity 6.1
- DRD2 (dopamine receptor D2): cellular pActivity 5.9
- HTR2B (5-hydroxytryptamine receptor 2B): cellular pActivity 6.0
- HTR1B (5-hydroxytryptamine receptor 1B): cellular pActivity 6.5
- HTR1D (5-hydroxytryptamine receptor 1D): cellular pActivity 6.4
- HTR2C (5-hydroxytryptamine receptor 2C): cellular pActivity 6.4
- DRD3 (dopamine receptor D3): cellular pActivity 6.2
- ADRA1B (adrenoceptor alpha 1B): cellular pActivity 6.5
- HTR7 (5-hydroxytryptamine receptor 7): cellular pActivity 5.4
- SLC6A4 (solute carrier family 6 member 4): cellular pActivity 7.6

Compound: SB 699551
